Organism: Homo sapiens
Source: DISEASES (Jensen lab), knowledge channel; confidence from 1 to 5

Genes annotated directly: confidence 5, MedlinePlus (8):
CDKAL1, GCK, IGF2BP2, IRS1, KCNJ11, KCNQ1, MTNR1B, TCF7L2

Term: ICD10:O24
